Organism: Homo sapiens
Source: Enrichr library ARCHS4 TFs Coexp
Set type: genes whose expression correlates most with the named gene across public RNA-seq samples
Resource: http://amp.pharm.mssm.edu/archs4

Genes (299):
AC093162.5 ACAP1 ADGRE5 AKNA ANO9 APBB1IP APOL3 ARHGAP25 ARHGAP30 ARHGAP4 ARHGAP45 ARHGAP9 ARHGEF1 ARHGEF3 ARID5A ARL4C ARRB2 ATP2A3 ATP8B2 B2M BATF BCL11B BICDL1 BTG1 BTN3A1
BTN3A3 CARD11 CARMIL2 CASP8 CCDC88B CCDC88C CCND3 CCR12P CCR4 CD247 CD28 CD3D CD3E CD4 CD48 CD5 CD53 CD6 CD7 CDC42SE1 CDKN1B CEP120 CISH CLEC2D CORO1A
CORO7 CPA5 CRTC2 CSK CTB-133G6.1 CXCR3 CXorf65 CYBC1 CYLD CYTH1 CYTIP DEF6 DENND1C DGKA DOCK10 DOCK8 DOK2 E2F3P1 EEIG1 EIF5AL1 ELF4 EML3 ERN1 ETS1 EVI2B
EVL FAM78A FBRS FGD3 FLT3LG FMNL1 FYB1 FYN GBP2 GBP4 GBP5 GIMAP1 GIMAP1-GIMAP5 GIMAP2 GIMAP4 GIMAP5 GIMAP6 GIMAP8 GMIP GPR171 GPR174 GPR25 GPRIN3 GPSM3 GRAP
GRIN3B GRK2 GRK6 GSTK1 GVINP1 GZMM HAPLN3 HCLS1 HLA-A HLA-B HLA-E ICAM3 ICOS IKZF1 IKZF3 IL10RA IL12RB1 IL16 IL27RA IL2RA IL2RB IL2RG IL7R IPCEF1 IRF1
IRF9 ISG20 ITGAL ITK JADE2 JAK3 JUNB KCNA3 KCNAB2 KLF13 KLF2 LAG3 LAT LCK LCP2 LDLRAP1 LEF1 LIMD2 LIME1 LRCH4 LSP1 MAP3K14 MAP4K1 MBD2 MLLT6
MOB3A MT1DP MYO1G NACA4P NBEAL2 NCKAP1L NFATC1 NFKB1 NLRC3 NLRC5 NLRP1 NOP53 P2RY10 P2RY8 PACS1 PARP10 PASK PBXIP1 PGGHG PHYKPL PIK3CD PIK3IP1 PIK3R5 PIM2 PPM1M
PPP1R18 PRKCH PRKD2 PSD4 PSMB8 PSTPIP1 PTPN6 PTPRC PTPRCAP RAB43 RAC2 RAD9A RAP1A RASAL3 RASGRP1 RASGRP2 RASSF5 RCAN3 RGS14 RHOG RHOH RIPK3 RIPOR2 RIT2 RNF166
RNF44 RNPEPL1 RP11-1094M14.8 RP11-23J18.1 RP11-252I14.2 RP11-564A8.8 RP11-574K11.31 RP11-61L23.2 RP11-686D22.10 RP4-583P15.15 RPL10 RPL28 RPL32 RPLP2 RPS23 RPS28 RUNX3 S1PR4 SAP25 SASH3 SBNO2 SELPLG SEMA4D SEPTIN1 SEPTIN6
SH2D2A SH3BP1 SIGIRR SIPA1 SKAP1 SMAP2 SNX20 SP140 SPATA13 SPOCK2 SRGAP2D STAT1 STAT5B STAT6 STK10 STK4 SUN2 SYTL1 SYTL3 TAF10 TAGAP TAP1 TAP2 TBC1D10C TCF7
TECPR1 TESPA1 TGFB1 TLE5 TMC6 TMC8 TNFAIP3 TNFAIP8 TNFRSF14 TNFRSF1B TNFRSF4 TNFSF12 TPT1 TRABD TRAC TRADD TRAF3IP3 TRAT1 TRAV12-3 TRAV13-2 TRAV20 TRAV36DV7 TRAV38-2DV8 TRAV8-6 TRBC1
TRBC2 TRBV10-3 TRBV15 TRBV18 TRBV24-1 TRBV3-1 TRBV30 TRBV5-1 TRBV5-4 TRBV5-6 TRBV7-8 TYK2 UBA52 UBALD2 UBASH3A UBXN11 USP20 WAS WIPF1 ZAP70 ZBED2 ZC3H12D ZNF276 ZNF831

Set: FOXP3 human tf ARCHS4 coexpression
